Organism: Homo sapiens
Source: Enrichr library Orphanet Augmented 2021
Set type: genes associated with a disease
Resource: http://www.orphadata.org/

Genes (102):
- ABHD17A (abhydrolase domain containing 17A, depalmitoylase)
- ACADS (acyl-CoA dehydrogenase short chain)
- ACADVL (acyl-CoA dehydrogenase very long chain)
- ACAP3 (ArfGAP with coiled-coil, ankyrin repeat and PH domains 3)
- ACBD4 (acyl-CoA binding domain containing 4)
- ACTR1B (actin related protein 1B)
- ADCK5 (aarF domain containing kinase 5)
- AKT1 (AKT serine/threonine kinase 1)
- ALKBH7 (alkB homolog 7, RNA demethylase)
- ANTKMT (adenine nucleotide translocase lysine methyltransferase)
- ARMC5 (armadillo repeat containing 5)
- ARRDC1 (arrestin domain containing 1)
- ARSA (arylsulfatase A)
- ASPSCR1 (ASPSCR1 tether for SLC2A4, UBX domain containing)
- ATG4B (autophagy related 4B cysteine peptidase)
- ATP5F1D (ATP synthase F1 subunit delta)
- BRF1 (BRF1 general transcription factor IIIB subunit)
- CC2D1A (coiled-coil and C2 domain containing 1A)
- CFAP410 (cilia and flagella associated protein 410)
- CIAO3 (cytosolic iron-sulfur assembly component 3)
- CLCN7 (Cl-/H+ antiporter 7)
- CPTP (ceramide-1-phosphate transfer protein)
- D2HGDH (D-2-hydroxyglutarate dehydrogenase)
- DCXR (dicarbonyl and L-xylulose reductase)
- DGAT1 (diacylglycerol O-acyltransferase 1)
- DGKQ (diacylglycerol kinase theta)
- DNAJC4 (DnaJ heat shock protein family (Hsp40) member C4)
- DNM2 (dynamin 2)
- DPP7 (dipeptidyl peptidase 7)
- DUS1L (dihydrouridine synthase 1 like)
- E4F1 (E4F transcription factor 1)
- ENGASE (endo-beta-N-acetylglucosaminidase)
- EXD3 (exonuclease 3'-5' domain containing 3)
- FAAP100 (FA core complex associated protein 100)
- FASTK (Fas activated serine/threonine kinase)
- FBXW5 (F-box and WD repeat domain containing 5)
- FCSK (fucose kinase)
- FHIP2B (FHF complex subunit HOOK interacting protein 2B)
- FPGS (folylpolyglutamate synthase)
- GAK (cyclin G associated kinase)
- GGA1 (golgi associated, gamma adaptin ear containing, ARF binding protein 1)
- GLI4 (GLI family zinc finger 4)
- GPAA1 (glycosylphosphatidylinositol anchor attachment 1)
- GPT (glutamic--pyruvic transaminase)
- GRAMD4 (GRAM domain containing 4)
- GRK2 (G protein-coupled receptor kinase 2)
- GTPBP6 (GTP binding protein 6)
- HDAC10 (histone deacetylase 10)
- HEXD (hexosaminidase D)
- IDH2 (isocitrate dehydrogenase (NADP(+)) 2)
- IDUA (alpha-L-iduronidase)
- INTS11 (integrator complex subunit 11)
- LMF1 (lipase maturation factor 1)
- LMF2 (lipase maturation factor 2)
- MAN2C1 (mannosidase alpha class 2C member 1)
- MCRIP2 (MAPK regulated corepressor interacting protein 2)
- MED16 (mediator complex subunit 16)
- MIB2 (MIB E3 ubiquitin protein ligase 2)
- MPND (MPN domain containing)
- NAPRT (nicotinate phosphoribosyltransferase)
- NDUFV1 (NADH:ubiquinone oxidoreductase core subunit V1)
- NOXA1 (NADPH oxidase activator 1)
- NPEPL1 (aminopeptidase like 1)
- PFKL (phosphofructokinase, liver type)
- PGAP3 (post-GPI attachment to proteins phospholipase 3)
- PIDD1 (p53-induced death domain protein 1)
- PIGQ (phosphatidylinositol glycan anchor biosynthesis class Q)
- PNPLA2 (patatin like domain 2, triacylglycerol lipase)
- PNPLA7 (patatin like domain 7, lysophospholipase)
- PPP1R16A (protein phosphatase 1 regulatory subunit 16A)
- PPP6R2 (protein phosphatase 6 regulatory subunit 2)
- RAB40C (RAB40C, member RAS oncogene family)
- RABEP2 (rabaptin, RAB GTPase binding effector protein 2)
- REPIN1 (replication initiator 1)
- RFNG (RFNG O-fucosylpeptide 3-beta-N-acetylglucosaminyltransferase)
- RHOT2 (ras homolog family member T2)
- RNPEPL1 (arginyl aminopeptidase like 1)
- SCRN2 (secernin 2)
- SELENOO (selenoprotein O)
- SGSM3 (small G protein signaling modulator 3)
- SH2B1 (SH2B adaptor protein 1)
- SH3GLB2 (SH3 domain containing GRB2 like, endophilin B2)
- SLC2A4RG (SLC2A4 regulator)
- SLC38A10 (solute carrier family 38 member 10)
- SPPL2B (signal peptide peptidase like 2B)
- SPSB3 (splA/ryanodine receptor domain and SOCS box containing 3)
- SSBP4 (single stranded DNA binding protein 4)
- TAF1C (TATA-box binding protein associated factor, RNA polymerase I subunit C)
- TAFAZZIN (tafazzin, phospholipid-lysophospholipid transacylase)
- TCF25 (TCF25 ribosome quality control complex subunit)
- TELO2 (telomere maintenance 2)
- TMEM129 (transmembrane protein 129, E3 ubiquitin ligase)
- TMEM175 (transmembrane protein 175)
- TMEM259 (transmembrane protein 259)
- TP53I13 (tumor protein p53 inducible protein 13)
- TRABD (TraB domain containing)
- TRAPPC6A (trafficking protein particle complex subunit 6A)
- TRMT2A (tRNA methyltransferase 2A)
- TUBGCP6 (tubulin gamma complex component 6)
- ULK3 (unc-51 like kinase 3)
- VPS51 (VPS51 subunit of GARP complex)
- ZFTRAF1 (zinc finger TRAF-type and ring finger containing 1)

Gene list: D-2-hydroxyglutaric aciduria ORPHA:79315
